carbon dioxide transport
Mus musculus, Gene Ontology annotations

The directed movement of carbon dioxide (CO2) into, out of or within a cell, or between cells, by means of some agent such as a transporter or pore.

Identifier: GO:0015670
Parent terms: is a gas transport; is a one-carbon compound transport
Child terms with annotated genes: carbon dioxide transmembrane transport (5)
Aspect: biological process
Evidence codes: IBA biological aspect of ancestor; IC inferred by curator; IEA electronic annotation; IMP mutant phenotype; ISO sequence orthology; ISS sequence or structural similarity; NAS non-traceable author statement

Genes annotated directly (15):
- Rhag (Rh associated glycoprotein): involved in, ISS; IEA; ISO
- Hbb-bh1 (hemoglobin Z, beta-like embryonic chain): involved in, NAS PMID:7008862
- Ca12 (carbonic anhydrase 12): acts upstream of or within, IC PMID:14660577
- Hbb-y (hemoglobin Y, beta-like embryonic chain): involved in, NAS PMID:7008862
- Hbb-b1 (hemoglobin, beta adult major chain): involved in, NAS PMID:7518430
- Aqp5 (aquaporin 5): involved in, IBA; ISO; IEA
- Aqp1 (aquaporin 1): involved in, ISS; IEA; ISO
- Ca14 (carbonic anhydrase 14): acts upstream of or within, IC PMID:14660577
- Ca2 (carbonic anhydrase 2): acts upstream of or within, IC PMID:14660577; IMP PMID:16217040
- Hba-x (hemoglobin X, alpha-like embryonic chain in Hba complex): involved in, NAS PMID:7008862
- Hba-a1 (hemoglobin alpha, adult chain 1): involved in, NAS PMID:7518430
- Aqp6 (aquaporin 6): involved in, ISS
- Aqp4 (aquaporin 4): involved in, ISO
- Ca4 (carbonic anhydrase 4): acts upstream of or within, IC PMID:14660577
- Hbb-b2 (hemoglobin, beta adult minor chain): involved in, NAS PMID:7518430

Complexes and other annotated entities (4):
- Hemoglobin HbA complex, variant HBB1: involved in, NAS PMID:7518430
- Hemoglobin HbA complex, variant HBB2: involved in, NAS PMID:7518430
- Early embryonic hemoglobin complex: involved in, NAS PMID:7008862
- Embryonic hemoglobin complex: involved in, NAS PMID:7008862

Further genes annotated to more specific terms (2):
Rhcg, Rhbg
